microRNA set: viral release from host cell (GO:0019076)
Species: Mus musculus
Database: miEAA, GO Annotations indirect mature

microRNAs (22):
- mmu-miR-324-3p
- mmu-miR-329-3p
- mmu-miR-15a-5p
- mmu-miR-297a-5p
- mmu-miR-669c-3p
- mmu-miR-190a-5p
- mmu-miR-29a-3p
- mmu-miR-29c-3p
- mmu-miR-467f
- mmu-miR-466f-3p
- mmu-miR-9-5p
- mmu-miR-466q
- mmu-miR-29b-3p
- mmu-miR-362-3p
- mmu-miR-743a-3p
- mmu-miR-743b-3p
- mmu-miR-7b-5p
- mmu-miR-467g
- mmu-miR-541-5p
- mmu-miR-466i-3p
- mmu-miR-7042-3p
- mmu-miR-5110
